# Hedgehog

Organism: Rattus norvegicus
Source: NetPath, Enrichment Map gene sets
Note: members projected from human orthologs

Genes (23):
- Arrb2 (arrestin, beta 2)
- Boc (BOC cell adhesion associated, oncogene regulated)
- Ccnb1 (cyclin B1)
- Ctnnb1 (catenin beta 1)
- Dhh (desert hedgehog signaling molecule)
- Dyrk1a (dual specificity tyrosine phosphorylation regulated kinase 1A)
- Gli1 (GLI family zinc finger 1)
- Gli2 (GLI family zinc finger 2)
- Grk2 (G protein-coupled receptor kinase 2)
- Hhip (Hedgehog-interacting protein)
- Ihh (Indian hedgehog signaling molecule)
- Kif27 (kinesin family member 27)
- Kif7 (kinesin family member 7)
- Med1 (mediator complex subunit 1)
- Med12 (mediator complex subunit 12)
- Med23 (mediator complex subunit 23)
- Med6 (mediator complex subunit 6)
- Prkaca (protein kinase cAMP-activated catalytic subunit alpha)
- Ptch1 (patched 1)
- Sap18 (Sin3A associated protein 18)
- Stk36 (serine/threonine kinase 36)
- Sufu (SUFU negative regulator of hedgehog signaling)
- Ywhae (tyrosine 3-monooxygenase/tryptophan 5-monooxygenase activation protein, epsilon)
